Relations of Homo sapiens HSPB2 in MSigDB transcription factor motif sets, through Pathway Commons

HSPB2 has its expression controlled by EGR1; EGR2; EGR3; ELK1; FOXA1; FOXO1; FOXO4; GATA4; GTF2A1; GTF2A2; HSF1; HSF2; MECOM; MEF2A; NF1; NR1H4; PDX1; REPIN1; RXRA; SP1; TCF3; TEAD1; TFAP2C; ZEB1; ZIC1.
HSPB2 has its expression controlled by ZIC2; ZIC3.